Structure: ABprapppaap
Species: Caenorhabditis elegans
Database: Alliance of Genome Resources curated wild-type expression
Description: embryonic cell
Identifier: WBbt:0005937
Parent terms: is a apoptotic cell; is a embryonic cell

Genes expressed here (4):
- ten-1 (EGF-like domain-containing protein;Teneurin-1;Tox-GHH domain-containing protein): (Nematoda Life Stage, in situ reporter) PMID:15936327
- elt-6 (Transcription factor elt-6): (Nematoda Life Stage, in situ reporter) PMID:11532911
- egl-18 (Putative transcription factor egl-18): (Nematoda Life Stage, in situ reporter) PMID:11532911
- hlh-14 (Helix-loop-helix protein 14): (Nematoda Life Stage, in situ reporter) PMID:14627726
